# dysostosis

Organism: Rattus norvegicus
Source: Alliance of Genome Resources disease annotations
Evidence codes: IEA electronic annotation

A bone development disease that results in defective ossification of bone.

Associated genes (6):
- Efnb1 (ephrin B1): implicated via orthology, IEA based on EFNB1 (Hsa)
- Kif3a (kinesin family member 3a): implicated via orthology, IEA based on Kif3a (Mmu)
- Dll3 (delta like canonical Notch ligand 3): implicated via orthology, IEA based on DLL3 (Hsa)
- Bmper (BMP-binding endothelial regulator): implicated via orthology, IEA based on BMPER (Hsa)
- Rspo2 (R-spondin 2): implicated via orthology, IEA based on RSPO2 (Hsa)
- Tbx15 (T-box transcription factor 15): implicated via orthology, IEA based on TBX15 (Hsa)

Further genes annotated to more specific terms (170):
4933427D14Rikl, Adamtsl4, Alx3, Alx4, Axin2, Bbs9, Bhlha9, Blk, Bmp2, Bmpr1b, C2cd3, Cacna1c, Cacna1d, Cacna1f, Cacna1s, Ccnq, Cd96, Cdk7, Chrng, Chsy1, Chuk, Cilk1, Ckap2l, Cplane1, Crebbp,
Cyp26b1, Ddx59, Dhodh, Dhrs3, Dmrt2, Ednra, Eftud2, Ep300, Erf, Evc, Evc2, Fgf10, Fgf16, Fgf9, Fgfr1, Fgfr2, Fgfr3, Fgr, Flna, Flnb, Foxi3, Fras1, Frem1, Frem2, Frem3,
Frk, Fyn, Gdf3, Gdf5, Gdf6, Gja1, Gli3, Gnas, Grip1, Hck, Hdac6, Hes7, Hoxa11, Hoxd13, Ift122, Ift140, Ift43, Ift57, Ihh, Il11ra1, Intu, Irf6, Lck, Lfng, Lmbr1,
Lrp4, Lyn, Masp1, Megf8, Meox1, Mesp2, Msx2, Myh13, Myh15, Myh3, Myh4, Myh6, Myh7, Myh7b, Myo18b, Nbas, Nde1, Ndel1, Nectin1, Nedd4l, Nek1, Nell1, Nog, Ofd1, Ormdl2,
Ormdl3, P4hb, Pde3a, Pde4d, Pigb, Polr1a, Polr1b, Polr1c, Polr1d, Por, Porcn, Ppp3ca, Prkar1a, Pthlh, Ptk6, Rab23, Rab34, Recql4, Ripk4, Ripply2, Rnu12, Ror2, Rps23, Rps23-ps11, Rps23l1,
Rps28, Rps28-ps3, Rps28-ps4, Rps28-ps5, Runx2, Scnm1, Sec24d, Sf3b2, Sf3b4, Shh, Ski, Slc26a2, Smad2, Smad3, Smad6, Smo, Sost, Specc1l, Src, Tbc1d32, Tbx4, Tbx6, Tcf12, Tcof1, Tctn3,
Tgfb2, Tgfb3, Tgfbr1, Tgfbr2, Thsd4, Tmem107, Tmem231, Tpm2, Tsr2, Twist1, Twist2, Wdpcp, Wdr19, Wdr35, Yes1, Zic1, Zic3, Zrsr2, Zrsr2-ps1, Zswim6

Identifier: DOID:1934
Synonyms: dysostoses
Parent terms: is a bone development disease
Child terms with annotated genes: spondylocostal dysostosis (7); brachydactyly (14); acrofrontofacionasal dysostosis (2); acrofacial dysostosis (4); contractures, pterygia, and spondylocarpotarsal fusion syndrome (3); frontonasal dysplasia 1 (1); Cenani-Lenz syndactyly syndrome (1); Laurin-Sandrow syndrome (1); Klippel-Feil syndrome (4); synostosis (121); acrodysostosis (2); Rubinstein-Taybi syndrome (4); focal dermal hypoplasia (1); orofaciodigital syndrome (16)
